Organism: Mus musculus (genes given as human orthologs)
Source: Harmonizome dataset Allen Brain Atlas Adult Mouse Brain Tissue Gene Expression Profiles
Set type: tissue
Association: gene-tissue associations by differential expression of gene across tissues
Measurement: gene expression by in situ hybridization

High expression (421):
KRT34, PI15, CLCF1, UGT1A4, A1BG, GPR62, CHAF1A, SLC25A38, C1orf146, NKAIN2, VSIG8, NUBPL, GAN, PLA2G1B, KIF17, C3AR1, CLDN12, CWC25, YDJC, ZFR, TRNT1, SLC30A5, MBD6, SLC12A4, SYPL2,
COPG1, ARMC3, PIGL, CCDC68, TENT5A, SHD, RPS23, GABRP, DOCK6, ZC2HC1B, DAXX, TGM5, BRD1, C19orf53, WEE2, ANGPTL1, CBY3, RALB, PKP3, NDFIP1, TMPRSS11A, NAGS, RBM4, LCN8, CDK18,
LDOC1, DCLRE1B, TMC3, XPC, SPON2, ISL2, TAL2, ACSS1, HCRT, LRRN4CL, RBM27, GLO1, ITPRID1, IL17F, TBXAS1, RBM44, DMBT1, TEKTL1, USP34, BEX4, EFCAB5, NR2C1, IFIT2, COL6A6, CRYBA2,
ADRA2A, PHOSPHO2, SUSD1, SLC1A4, CNPY4, TEFM, FEZF1, PIGY, PMCH, LRRC58, FOXM1, FRMD8, UCP1, ZBTB5, FAM53A, FFAR2, ASB9, USP50, CATSPERG, RAD51B, STARD6, GRAMD1A, PCTP, BCAP29, PCBD1,
SSPN, GPR35, DNAJC16, TEKT4, BLOC1S6, WFDC5, PCCA, GTF3C2, BPIFB1, DSCAM, ZNF275, ODF4, ZHX1, SHKBP1, SELP, LGALS2, LTB4R, SPMIP5, BSPRY, CST5, FNIP2, EXOC7, NKG7, CMTR1, TBXT,
LSM1, KIF16B, BMAL2, RBM12, CST7, IL6R, TMED10, FGF21, HINT3, HACL1, CD177, PLA2G12A, MKNK1, GPATCH2, SCN7A, ZNF202, CEP68, TOX4, SP1, MEGF6, IGF2, RABGAP1L, EDN3, LGALS3, CFDP1,
FAM114A2, NOX4, L3MBTL1, CRYBG2, SOFU1, ALDH1L1, OR5A1, MSRB2, NFKB2, SMAD2, BDH2, ARL10, ANKRD2, IL7R, H2AZ2, TGFBR1, AVPR1A, RIPK3, DHX57, CDK20, OTX1, TIMP2, NR2E3, SH3KBP1, TRIM39,
ZMYM5, THAP12, SLX4, RBL1, ZNF25, MACO1, ABCC9, CFI, RAB27B, TYR, KIF2C, VPS11, NUP155, ITM2A, ABRA, NENF, EMILIN1, HEXIM2, FOSL2, TKT, TXNDC17, ZNF395, RBPMS, TMED3, CPLANE1,
AAMP, MYCBPAP, ZNF205, NMRK1, LARS2, DUSP19, BHLHA15, APMAP, MAPT, ARID3A, HDC, RWDD2A, MTTP, DCXR, NME3, LIMK1, C9orf40, TRIM17, TAOK3, PFDN5, CRELD1, TMEM59L, ZNF655, SPATA33, FCRL5,
LLPH, ISM1, LYSET, MALSU1, PKIA, RPS25, FCF1, ZMYND19, FGF20, ELL3, MAIP1, MORC3, MICU2, RPN2, ACRV1, SLC5A2, GHRHR, LUC7L, MYG1, WASHC3, TSHR, ASB4, MAGED1, RAB5A, CD200,
RIPPLY2, XPO6, PLCD3, TAC3, GOLGA7, ARHGAP6, MCCC2, SLC16A10, CNST, SETD1A, BCS1L, OSTC, GGA2, DES, C1orf174, TACR3, HPX, SETDB2, SLC36A4, TIMCC, NR5A1, ARHGAP24, WDR6, RD3, ADCYAP1,
ITGA10, CCDC138, KIN, WDR1, CPXM2, NTAN1, LAIR1, EBF3, MATR3, CCDC122, UCK2, THNSL2, QRFP, RPS28, MEGF8, SLC7A5, LIN9, MB, IDO2, ADGRG6, OBSCN, NIT2, CMKLR2, TTC3, ANKS6,
ARAF, ANXA13, RHOV, PITHD1, PNMA8B, IQCE, NRSN2, IGSF6, PAX4, CWC15, CNPY3, SEC22A, C4orf33, CD300E, EXOSC5, HDAC11, PAM, TFAP2D, U2SURP, MAGOHB, SLC9A6, PCDH17, BTF3L4, FLT3LG, COL2A1,
DONSON, BBOX1, CENPM, P2RX3, AMY2B, SAMHD1, TMEM183A, PEX3, PGRMC1, SMC2, ZNF618, TMPRSS7, AP2S1, DCN, PLOD2, SEMA4A, VAT1, TICRR, ARID4A, LHFPL4, HMGXB3, SLC3A1, GSTZ1, BSX, DEPDC1,
RESP18, MUC13, CTC1, MARCO, PIK3IP1, IL10, CCDC116, CARTPT, ARL6, CHD5, ATG7, CNTROB, SMARCA5, HGD, PRND, SLC6A3, ZNF410, RUFY2, SEMA4F, AIDA, GTF3C6, LEPR, KMT5C, SAMSN1, MAP3K8,
ITIH1, GOLT1B, SLC6A16, CINP, IL22RA1, C1QL4, GPC4, YWHAB, HCK, CTPS2, B3GNT3, TOP3A, AFF4, BMPER, COLEC11, MORN1, SPACA4, AMHR2, ALK, TAF4, TRO, ECE1, MMP21, ZBTB40, FGF3,
TAS2R42, TERB1, TMBIM6, UBL5, TMEM168, GPX3, DCAF12, SSH1, WIF1, SLC1A6, AKAP8L, RHBDD2, MYOF, SGSM1, SHOC2, ING4, GALNS, IRF8, SSR1, URI1, TAPBP

Low expression (424):
TRIM8, SPPL2C, KRT79, NUP210L, DEPDC1B, SPACA9, TPCN1, TWIST1, OCA2, CRYBG3, PDZRN3, CFL1, GPKOW, PPARGC1B, CFAP299, HKDC1, CCNO, ZDHHC3, CENPP, UPK1A, TMEM216, NOP10, S100A3, BMPR1B, ISG20L2,
TRIM11, GPCPD1, COL4A6, HOXC12, AMBP, CCNA1, DPP3, RNF20, ZNF438, ZP3, PRKD2, PRKD1, DLGAP3, PTBP3, PEX10, CEP295, NFAM1, SLC38A9, BRDT, KIF9, DRC11, TICAM2, E2F8, BNIP1, GPR151,
KRT75, MFRP, CCDC13, NAA30, PNPLA5, HAL, VRK1, LAPTM4B, HES2, GTSF1L, LRRC8B, MTRF1L, C3orf18, ZFP37, IL1RAPL2, THOC1, HK3, TMEM220, PRPS2, SPOPL, RAB7A, EFHC1, IFT54, CNEP1R1, SRSF9,
CKLF, SWSAP1, CEP72, SLC6A2, CAMK1D, GPBAR1, IL17RE, ZNF800, PRR29, HEPHL1, HOXC4, EEF1AKMT2, HIF1AN, PLGRKT, PCGF3, TMED5, SLC4A5, LOC100652824, GAB3, LY6G5C, FOXK1, GRPEL2, EXOC5, TAF5L, SCNN1A,
KRT35, PTPRS, TRIML1, TNNT2, LRRIQ3, OR13J1, RINT1, TPPP2, GFOD1, KLF12, ANKEF1, NUDT22, GSC, LSM14B, RSPO2, ANKRD12, ABRAXAS1, RWDD3, LBR, RNF182, ARL11, FEZF2, AFF1, CYP2C18, LRRIQ1,
ALOXE3, ZFP62, TEDC2, IFT70B, HOXA7, ZNF354C, HPS4, LIF, C18orf54, GTF2A1, GRAMD2A, NOL10, CDKN2AIP, LARGE2, MCHR1, XKR8, OVOS2P, CIMAP1A, SHOC1, ZNF513, DOCK3, PIGB, ITGB1BP2, PPP2R1B, LRCH4,
KCNS2, LMNB1, PLEKHG5, VPS36, MBD2, LPAR3, TAF3, GID4, C16orf46, RBMX, USF3, CAMSAP1, LATS2, PDE6C, PIP5K1C, CFAP96, NAPA, TRIM33, HDX, TADA1, FCAMR, TNS4, RNASE6, PHEX, ABHD6,
EPHA2, PPIL6, SLC35E2B, BDKRB2, KLF11, MAPKAPK2, PACSIN3, RBPJ, DUSP12, RAPGEF6, MUSK, TBXA2R, SMCO2, PABPN1L, POU4F2, RSPH14, STK10, PILRB, FARP1, AGR3, CIT, TCF12, NOTUM, NOTCH4, TMED6,
VSIG10, ZBTB37, SERPINB9, CEP126, HARBI1, TNRC18, ZNF473, MYF5, MLLT10, KPNA2, CRISP1, NPM3, OPRD1, PTPN4, CNKSR2, NEDD1, CCDC126, FAR2, PLEKHG6, PIGX, HGS, RPL27, CDK6, SNX31, UMODL1,
RMDN3, UBTD2, FKTN, CFAP157, JMJD1C, H2AJ, MYRFL, MIDEAS, ICE2, RNF207, MRPL41, KCTD17, KBTBD2, AOC3, USP44, KLHL3, IRX4, ARL13A, METTL3, OR10J5, PTRH1, MRC2, UBXN1, RAB5IF, ZSCAN30,
FBXW7, PRRG2, AMPD1, SPATC1, SCYL3, COX11, CTLA4, CHERP, GRIK4, TAMM41, ZNF804A, VWA3B, ZDHHC21, MDFIC, SLC35D4, FBXL15, LZTS1, ADORA1, STEEP1, KLB, FAAH, PSMD12, DDX4, FDXR, LRP4,
CSTF1, YBX2, CHST9, WASF2, KLHL40, SERPINA7, BSN, SYVN1, PRADC1, KDM5C, SNIP1, ADCY1, ACTR6, PCDHAC2, ZBTB16, NUP133, CBX6, PLPBP, ARHGEF5, PCDHGB7, POLI, PURB, KCP, EIF1AD, KLF13,
SPATA25, NCBP1, JADE3, RLIG1, DRP2, MRO, CCDC121, TAF2, ASPH, KLHDC1, STARD13, MXD1, VPS26C, SLC35F3, HOMER2, UFM1, TMEM135, PRKAA1, SIGLEC8, SLC71A2, ZBTB35, SMAD6, CMTM2, DUSP18, PDCD10,
CHST14, ATP2C1, PTPN20, RBP2, BZW2, TBC1D30, GPR87, SKP2, OTC, KCNK6, PDE6H, UNC50, SLC5A1, CRTAM, FHIT, OR51F2, MIPOL1, NT5M, POLRMT, YAE1, CCDC28B, POLL, DGKE, TEX30, TRAT1,
TSTD1, MMS22L, DARS1, BAP1, EIF1AX, PCDHA13, AREL1, GPR18, ZDHHC8, SH3RF3, SGMS2, GIGYF2, GLT1D1, TDP2, RPGRIP1L, ATP1A1, MRGPRX1, FOXK2, ZNF8, SUPV3L1, TSEN54, PIGM, OMD, TRIM72, RTP1,
ETFB, GLCCI1, COMMD7, CD207, IFT46, TEN1, ATP5MK, AP5S1, BRSK2, ARHGAP32, INTS6, ADGRA2, ATAD2, MECR, RNF4, ZBTB22, COX20, KIAA1549L, ABO, WDR44, DPP8, SPATA22, PEDS1, PTER, TNNI2,
ACBD5, SCNN1B, C1QTNF9B, PDS5A, MRPL57, MRPL3, MNAT1, SLC5A6, HIF3A, POLH, ARID5A, FNDC10, ARHGEF37, CTNNA2, NRIP3, SLC30A3, PCDHA6, TRIM37, MSANTD1, VAMP7, EQTN, ADAMTS10, MPP7, ABCC5

Gene list: upper basal lateral hypothalamic area
